Relations of Homo sapiens PINX1 in curated interaction databases, through Pathway Commons

PINX1 interacts with ABCF1 (IntAct) [PMID 17353931]; AHCY (IntAct/BioGRID) [PMID 17353931]; AIDA (IntAct/BioGRID) [PMID 21900206, 32296183]; AKR7L (BioGRID) [PMID 33961781]; ALB (BioGRID) [PMID 26186194, 33961781]; ALCAM (IntAct/BioGRID) [PMID 30021884]; APEX1 (BioGRID) [PMID 28986522, 34079125]; APP (BioGRID) [PMID 21244100]; ARHGEF19 (IntAct/BioGRID) [PMID 32203420]; BTF3 (IntAct) [PMID 17353931]; C14orf119 (IntAct/BioGRID) [PMID 32296183]; CACYBP (IntAct/BioGRID) [PMID 21988832]; CALM1 (BioGRID) [PMID 17353931]; CALM2 (IntAct/BioGRID) [PMID 17353931]; CALM3 (BioGRID) [PMID 17353931]; CAPRIN1 (IntAct/BioGRID) [PMID 17353931]; CBX3 (BioGRID) [PMID 34079125]; CDC14B (IntAct/BioGRID) [PMID 27880917]; CENPA (BioGRID) [PMID 34079125]; CNPY2 (IntAct) [PMID 17353931]; COIL (BioGRID) [PMID 34079125]; COTL1 (IntAct) [PMID 17353931]; COX5A (IntAct) [PMID 17353931]; CSTB (IntAct) [PMID 17353931]; CTPS1 (IntAct) [PMID 17353931].
PINX1 interacts with CUTA (IntAct) [PMID 17353931]; CYCS (IntAct) [PMID 17353931]; DDX18 (IntAct) [PMID 17353931]; DDX21 (IntAct) [PMID 17353931]; DDX23 (BioGRID) [PMID 34079125]; DDX50 (IntAct) [PMID 17353931]; DGCR8 (IntAct/BioGRID) [PMID 28514442]; DHX15 (IntAct/BioGRID) [PMID 21900206, 24823796]; DHX40 (BioGRID) [PMID 34079125]; DHX9 (IntAct) [PMID 17353931]; DSTN (IntAct) [PMID 17353931]; DUT (IntAct) [PMID 17353931]; EAF1 (IntAct/BioGRID) [PMID 26186194, 28514442]; EIF1AD (IntAct/BioGRID) [PMID 32296183]; EIF1AX (IntAct) [PMID 17353931]; EIF1B (IntAct) [PMID 17353931]; ELOC (IntAct) [PMID 17353931]; EP300 (BioGRID) [PMID 33742100]; EPPK1 (IntAct) [PMID 17353931]; EZR (IntAct) [PMID 17353931]; FAM98A (IntAct/BioGRID) [PMID 26186194, 28514442]; FAU (IntAct) [PMID 17353931]; FBL (IntAct/BioGRID) [PMID 26186194, 28514442, 33961781, 34079125]; FBXW7 (BioGRID) [PMID 33658012]; FGFBP1 (BioGRID) [PMID 33961781].
PINX1 interacts with FOXA1 (BioGRID) [PMID 27926873]; FXR1 (IntAct/BioGRID) [PMID 26186194, 28514442]; GABPA (IntAct/BioGRID) [PMID 21988832]; GNL2 (BioGRID) [PMID 33961781]; GTPBP4 (IntAct/BioGRID) [PMID 17353931]; GYS1 (IntAct/BioGRID) [PMID 32296183]; H1-1 (BioGRID) [PMID 33961781]; H2AB2 (BioGRID) [PMID 33961781]; H2AB3 (BioGRID) [PMID 33961781]; H2AJ (BioGRID) [PMID 33961781]; H2BC10 (IntAct/BioGRID) [PMID 17353931, 25281560, 34079125]; H2BC4 (IntAct/BioGRID) [PMID 17353931, 25281560, 34079125]; H2BC6 (IntAct/BioGRID) [PMID 17353931, 25281560, 34079125]; H2BC7 (IntAct/BioGRID) [PMID 17353931, 25281560, 34079125]; H2BC8 (IntAct/BioGRID) [PMID 17353931, 25281560, 34079125]; H3-3A (BioGRID) [PMID 36089195]; H3-3B (BioGRID) [PMID 36089195]; H3C1 (IntAct/BioGRID) [PMID 25281560, 29568061, 36089195]; H3C10 (IntAct/BioGRID) [PMID 25281560, 29568061, 36089195]; H3C11 (IntAct/BioGRID) [PMID 25281560, 29568061, 36089195]; H3C12 (IntAct/BioGRID) [PMID 25281560, 29568061, 36089195]; H3C2 (IntAct/BioGRID) [PMID 25281560, 29568061, 36089195]; H3C3 (IntAct/BioGRID) [PMID 25281560, 29568061, 36089195]; H3C4 (IntAct/BioGRID) [PMID 25281560, 29568061, 36089195]; H3C6 (IntAct/BioGRID) [PMID 25281560, 29568061, 36089195].
PINX1 interacts with H3C7 (IntAct/BioGRID) [PMID 25281560, 29568061, 36089195]; H3C8 (IntAct/BioGRID) [PMID 25281560, 29568061, 36089195]; HNRNPD (IntAct/BioGRID) [PMID 26496610]; HRNR (IntAct/BioGRID) [PMID 17353931]; IFI16 (BioGRID) [PMID 31665637]; INVS (IntAct) [PMID 17353931]; LARP7 (BioGRID) [PMID 33961781]; LINC02910 (BioGRID) [PMID 33961781]; LMNA (BioGRID) [PMID 34079125]; LMNB1 (BioGRID) [PMID 34079125, 35271311]; MAGOH (IntAct) [PMID 17353931]; MAPKAPK2 (IntAct) [PMID 17353931]; MCM7 (IntAct) [PMID 17353931]; MCRS1 (BioGRID/HPRD) [PMID 15044100]; MFAP1 (IntAct) [PMID 32296183]; MIF (IntAct) [PMID 17353931]; MMS22L (IntAct) [PMID 17353931]; MPZ (IntAct/HPRD) [PMID 16169070]; MRPS14 (IntAct) [PMID 17353931]; MRPS16 (IntAct) [PMID 17353931]; MRPS17 (IntAct) [PMID 17353931]; MT-CO2 (IntAct) [PMID 17353931]; MYC (BioGRID) [PMID 35013218, 36424410]; MYCBP (IntAct) [PMID 17353931]; MYCN (BioGRID) [PMID 35013218].
PINX1 interacts with MYL6 (IntAct) [PMID 17353931]; NIFK (BioGRID) [PMID 34079125]; NOCT (IntAct/BioGRID) [PMID 28514442, 33961781]; NOP56 (IntAct/BioGRID) [PMID 26496610, 34079125]; NPM1 (IntAct) [PMID 17353931, 28255170]; NTAQ1 (IntAct/BioGRID) [PMID 28514442]; PABPC1 (IntAct/BioGRID) [PMID 17353931]; PABPC4 (IntAct/BioGRID) [PMID 17353931]; PAFAH1B2 (IntAct/BioGRID/HPRD) [PMID 16169070]; PARP1 (BioGRID) [PMID 34079125]; PEBP1 (IntAct) [PMID 17353931]; PFDN2 (IntAct) [PMID 17353931]; PLEKHJ1 (IntAct/BioGRID) [PMID 17353931]; POLR1G (BioGRID) [PMID 34079125]; POP1 (IntAct) [PMID 17353931]; PPIB (IntAct) [PMID 17353931]; PPP2R2D (BioGRID) [PMID 26186194]; PRDX5 (IntAct) [PMID 17353931]; PSMB5 (IntAct) [PMID 17353931]; PTGES3 (IntAct) [PMID 17353931]; RAF1 (BioGRID) [PMID 36244648]; RBMS2 (BioGRID) [PMID 33961781]; RHOC (IntAct) [PMID 17353931]; RPL18A (IntAct) [PMID 17353931]; RPL22 (IntAct) [PMID 17353931].
PINX1 interacts with RPL23A (IntAct/BioGRID) [PMID 17353931, 33961781]; RPL24 (IntAct) [PMID 17353931]; RPL26 (IntAct) [PMID 17353931]; RPL29 (IntAct) [PMID 17353931]; RPL3 (BioGRID) [PMID 33961781]; RPL31 (IntAct/BioGRID) [PMID 17353931, 34079125]; RPL32 (IntAct) [PMID 17353931]; RPL35 (IntAct) [PMID 17353931]; RPL35A (IntAct) [PMID 17353931]; RPL36 (IntAct) [PMID 17353931]; RPL37A (IntAct) [PMID 17353931]; RPL8 (IntAct/BioGRID) [PMID 28514442]; RPS10 (IntAct/BioGRID) [PMID 17353931]; RPS11 (IntAct) [PMID 17353931]; RPS14 (IntAct) [PMID 17353931]; RPS16 (IntAct/BioGRID) [PMID 17353931]; RPS19 (IntAct/BioGRID) [PMID 17353931]; RPS24 (BioGRID) [PMID 34079125]; RPS26 (IntAct) [PMID 17353931]; RPS28 (IntAct/BioGRID) [PMID 17353931]; RPS3A (IntAct/BioGRID) [PMID 17353931]; RPS6 (BioGRID) [PMID 34079125]; RRP1B (IntAct) [PMID 17353931]; S100P (BioGRID) [PMID 33961781]; SF3B6 (IntAct) [PMID 17353931].
PINX1 interacts with SGTB (IntAct/BioGRID) [PMID 26496610]; SNRNP40 (BioGRID) [PMID 37689310]; SNRNP70 (IntAct/BioGRID) [PMID 28514442]; SRP14 (IntAct) [PMID 17353931]; SRP72 (IntAct) [PMID 17353931]; SRSF1 (BioGRID) [PMID 33961781]; SSR3 (IntAct) [PMID 17353931]; ST13 (IntAct) [PMID 17353931]; STMN1 (IntAct) [PMID 17353931]; SUB1 (IntAct) [PMID 17353931]; SYNJ2BP (IntAct) [PMID 17353931]; TAGLN2 (IntAct) [PMID 17353931]; TERF1 (IntAct/BioGRID/HPRD) [PMID 11701125, 19164295, 21044950, 26186194, 27214791, 28514442 and 1 more]; TERF2IP (BioGRID) [PMID 34079125]; TERT (IntAct/BioGRID/HPRD) [PMID 11701125, 15381700, 28255170]; TFRC (BioGRID) [PMID 18202258]; TIPARP (BioGRID) [PMID 35439318]; TLK1 (IntAct/BioGRID) [PMID 32296183]; TNPO2 (IntAct/BioGRID) [PMID 32296183]; TP63 (IntAct/BioGRID) [PMID 21988832]; TSR1 (IntAct) [PMID 17353931]; TXN (IntAct/BioGRID) [PMID 17353931]; UBE2L3 (IntAct) [PMID 17353931]; UBE2N (IntAct) [PMID 17353931]; UBE2O (BioGRID) [PMID 34921745].
PINX1 interacts with UBL5 (IntAct/BioGRID) [PMID 32296183]; VAMP3 (IntAct) [PMID 17353931]; WWC3 (IntAct) [PMID 17353931]; ZNF330 (BioGRID) [PMID 34079125]; ZRANB1 (BioGRID) [PMID 35944360].